immunodeficiency 7
Homo sapiens, Rat Genome Database disease ontology annotations

A T cell deficiency characterized by decreased or absent CD3+ T cells with TCR-alpha/beta expression, immune dysregulation, recurrent infections, and failure to thrive that has material basis in homozygous or compound heterozygous mutation in the TRAC gene on chromosome 14q11.2.

Identifier: DOID:0111977
Synonyms: IMD7; immunodeficiency 7, TCR-alpha/beta deficient; T-Cell Receptor-Alpha/Beta Deficiency; TCR-alpha/beta deficiency; TCR-alpha-beta-positive T-cell deficiency
Parent terms: is a autosomal recessive disease; is a T cell deficiency; is a leukocyte disease
Evidence codes: IAGP association of genotype and phenotype

Genes annotated directly (1):
- TRAC (T cell receptor alpha constant): IAGP from OMIM
